Transcription factor: ZNF233 (zinc finger protein 233)
Species: Homo sapiens
Database: ChEA3 tissue library, all tissues
Content: genes co-expressed with the factor in samples of this tissue

Co-expressed genes (300):
CYP46A1, ADAM32, TRAPPC3L, FBXO15, RP11-749H20.3, AC008072.1, CCDC169, IQCF3, OLA1P3, SZT2, LHFPL5, ASB4, LDHAL6CP, LINC02898, HTN1, RPS4XP5, SRD5A1, CFAP69, RP11-455G16.1, EPPIN, RP11-574M7.1, ZNF37A, ZNF471, ATP10B, EFCAB6,
FGF13, CCDC122, NXNL2, RP11-504P24.3, AC093642.5, KCNV1, FAM47E, RP11-646I6.3, TIGD1, INTU, INO80C, ATXN2, FAM228B, TSC22D2, AP002962.1, PRR11, NPFFR1, TEX9, EFCAB3, KRIT1, MPV17L, HERC2P4, RP11-64D22.1, PCDHGA8, RPAP2,
POTEC, ASPA, HTN3, GLIPR1L2, WTIP, PDE6A, FRK, SPATA6L, ZBTB8B, WFDC11, CYB5R5, RP11-34P1.4, AP4S1, OR11A1, RP11-123C5.5, DCLK3, RP11-586E1.1, AL023806.1, CLN5, ZNF37BP, PRDM7, ASB3, AP003068.18, CCDC30, ANKRD36B,
SPMIP3, PHTF1, RP11-552O4.2, LINC00933, SCART1, NOPCHAP1, CLLU1, NUGGC, AGGF1P8, PCDHA4, CCDC125, PLIN5, FCRL5, RP3-455J7.3, TCF23, GLB1L3, SLC14A2, TMEM182, TMEM212, PGBD2, ZDHHC15, B4GALNT2, RP5-1000K24.2, RP11-307A17.2, ZC3H11D,
HLA-L, RP11-203I2.2, TEX35, MCF2L2, PLEKHA5, YWHAQP5, RP11-536C10.3, DOCK8-AS1, LRRC49, DYNAP, TRIM73, CDK13, RP1-76C18.1, MYLK3, ZNF670-ZNF695, ODF2L, RP11-483G21.3, RP11-77H9.1, XRCC2, ZNF793, ACOT11, WHAMMP3, SUGT1P3, RP5-1063M23.3, HSD17B2,
TPH2, KYNU, FSIP2, SUZ12P1, TMC2, RP1-190J20.2, EFHC1, GTF2IP7, RP11-15G8.1, CDKL5, RP11-10O17.1, SLC22A25, IGFL4, NUDT9, IFNL1, RP11-153M7.3, FOXL2NB, ABC7-42404400C24.1, CPN2, TOGARAM2, GSTO2, AL365202.1, CTC-281F24.3, ZNF519, PRDM5,
PKD1L2, RP11-91P24.1, RP11-169L17.3, SHISA9, STPG1, HRH4, NPAP1, SPTLC3, XAF1, ERVW-1, ZSCAN30, ADAMTSL3, RP11-386I23.1, OPRD1, C12orf60, GALR1, AC156455.2, AKR1B15, SEC14L6, C2orf81, POU5F2, CTD-2554C21.2, HTRA4, CENPI, MTRFR,
PLEKHD1, ARHGAP28, USHBP1, ATP8B3, AL645728.1, FFAR4, RENBP, SLC25A16, P2RX5-TAX1BP3, PPP5D1P, ALG11, TCAF2, ANKEF1, AC016712.1, HCAR1, CHRM5, DDHD1, LCLAT1, FBXO27, ANKLE1, RP11-1016B18.1, MIPOL1, AP006285.1, AP006285.2, GSG1,
ZNF99, EPB41L4A, TMEM213, C2orf92, SAG, RP11-526A4.1, EFCAB5, PAAF1, RP11-44F14.1, MMS22L, SFXN2, KCNE4, CATSPERB, RP11-568K15.1, CSPG4P12, ZNF26, FBXO48, ZNF774, CCDC144A, CACNB4, F2RL3, KIAA1328, CCDC144BP, MAGI2, ZNF280D,
SLFN12L, INSL6, GGNBP1, GPR137C, RP11-453N18.1, RP11-74M13.4, NFX1, DRC8, ZNF891, RO60, HTR3B, MYCBPAP, RP11-507M3.1, RSPRY1, CNR2, FAM241A, CSTPP1, BCAS4, TTC7B, RNASEL, ABCA9, ZNF382, WFDC1, CA5A, HELB,
C12orf76, CATSPER2, KIR3DX1, ATP9B, CTD-2311M21.2, STAG3L3, METTL6, SYNJ2BP, TCTN1, MYORG, CCDC171, EPS15P1, LECT2, TMEM236, ZNF814, ZNF442, MDM4, ZNF675, KCNMB1, WDPCP, NCOR1, ZNF713, CFL1P1, ABCB9, EFCAB12,
PTPN3, TBC1D32, SULT1C5P, SUCLG2P4, FAM227A, IZUMO2, REXO1L1P, FAM221A, CATSPERG, NAPG, CHRNA7, CIMIP5, LRRC36, CFAP97D1, PCDHB1, RP11-2I17.1, RP11-551L14.4, KIAA2012, ZNF470, RP11-81A22.5, RP11-484L7.2, ACOXL, CYSLTR1, ZNF8, TTC34
